Organism: Homo sapiens
Source: Enrichr library Rummagene signatures
Set type: gene sets mined from supplementary tables of open-access papers
Resource: https://rummagene.com/

Labelled down (12):
SHC1, NOS1, RPL39, TRIM31, ZFHX3, SIRT6, TRIB1, PINK1, OTX1, NUP85, ZBTB16, PRDM16

Gene set: PMC6547541-13059 2019 1713 MOESM2 ESM.xlsx-Deg DN-Unnamed 37
Study: PMC6547541
